vacuolar proton-transporting V-type ATPase, V0 domain
Schizosaccharomyces pombe, Gene Ontology annotations

The V0 domain of a proton-transporting V-type ATPase found in the vacuolar membrane.

Identifier: GO:0000220
Synonyms: vacuolar hydrogen ion-transporting ATPase V0 domain
Parent terms: is a proton-transporting V-type ATPase, V0 domain; part of vacuolar proton-transporting V-type ATPase complex
Aspect: cellular component
Evidence codes: IBA biological aspect of ancestor; IEA electronic annotation; ISO sequence orthology

Genes annotated directly (7):
- SPOM_SPAC2F3.18C (ribonuclease kappa-like protein): part of, ISO; IBA
- vma11 (V-type ATPase V0 proteolipid subunit vma11): part of, ISO
- vma3 (V-type ATPase V0 subunit c (proteolipid subunit)): part of, ISO PMID:14735354
- vma9 (V-type ATPase V0 subunit e): part of, IBA
- vph1 (V-type ATPase V0 subunit a): part of, IEA; ISO
- vma6 (V-type ATPase V0 subunit d): part of, ISO
- vma16 (V-type ATPase V0 subunit c''): part of, ISO
